increased RNA level during cellular response to oxidative stress
Schizosaccharomyces pombe, PomBase single-locus phenotype annotations

A cell phenotype observed in the vegetative growth phase of the life cycle in which the amount of RNA measured in a cell during a cellular response to oxidative stress is higher than normal. Total RNA or a specific RNA may be affected.

Identifier: FYPO:0001279
Synonyms: increased RNA level during cellular response to oxidative stress during vegetative growth; increased RNA level during oxidative stress response; increased transcript level during cellular response to oxidative stress
Parent terms: is a increased RNA level during vegetative growth

Genes whose perturbation gives this phenotype (1):
- trx1 (thioredoxin Trx1): trx1delta (deletion, transcript expression level) PMID:18758731
